nucleotide biosynthetic process (GO:0009165)
Caenorhabditis elegans, WormEnrichr library Coexpression Predicted GO Biological Process 2018

Set type: genes predicted for the term from their co-expression with genes already linked to it

Genes (200):
aat-5, abts-1, abts-3, acr-12, acr-19, acr-2, acy-1, acy-2, aex-3, amt-2, amt-3, avr-14, bug-1, cab-1, cal-4, cat-1, ccb-1, cdka-1, cdkl-1, ceh-23, ceh-24, cha-1, che-11, che-12, che-3,
cho-1, ckk-1, ckr-2, clip-1, cmk-1, cpna-4, cpna-5, cwp-5, daf-37, daf-38, daf-5, daf-7, dgk-1, dop-1, dop-2, dop-3, dop-5, dyn-1, eat-4, egl-2, egl-21, egl-3, egl-47, F10E7.9, F19G12.2,
F21D12.3, F54C9.7, flp-1, flp-18, flp-9, gar-1, gar-2, gbb-1, gbb-2, gcy-15, gcy-18, gcy-23, gcy-32, gcy-7, gcy-8, glc-3, glr-1, glr-3, glr-4, glr-5, gnrr-4, gpa-2, gpa-3, gpa-7, gpcp-1,
grk-2, ida-1, ift-139, irk-1, jnk-1, K11H12.9, kcc-2, kcnl-2, kin-1, klu-2, kvs-1, lad-2, lgc-30, lgc-37, lgc-38, lgc-39, lgc-4, lgc-41, lgc-46, lgc-56, lgc-57, lgc-58, lim-4, lite-1, lron-14,
M03C11.1, madd-4, mapk-15, marc-5, mcp-1, mec-1, mec-10, mec-17, mec-18, mec-4, mec-7, mec-9, mgl-2, mgl-3, mod-1, mps-1, nca-2, ncx-4, ncx-5, nhr-6, nlp-14, nmr-1, npr-16, npr-18, npr-27,
npr-28, npr-3, npr-4, olrn-1, osm-1, pde-1, pde-3, pde-4, pdfr-1, plc-1, ptl-1, ptp-3, qui-1, rab-3, rbf-1, rga-6, rimb-1, sad-1, sbt-1, scd-2, ser-2, ser-3, ser-7, slo-1, slo-2,
snet-1, snn-1, snt-1, snt-3, snt-4, snt-7, sol-1, sra-12, srh-130, sta-1, sulp-1, syd-1, tag-180, tbc-16, tbc-18, tbc-8, tig-2, tmc-1, tom-1, trk-1, trp-1, trp-2, twk-17, twk-29, twk-39,
twk-43, tyra-2, tyra-3, ubc-17, ubc-21, unc-10, unc-103, unc-104, unc-13, unc-14, unc-17, unc-18, unc-2, unc-25, unc-31, unc-36, unc-41, unc-58, unc-7, unc-73, unc-77, unc-79, unc-8, unc-80, unc-9
